negative regulation of response to cytokine stimulus
Mus musculus, Gene Ontology annotations

Any process that decreases the rate, frequency, or extent of a response to cytokine stimulus.

Identifier: GO:0060761
Parent terms: is a negative regulation of response to stimulus; is a regulation of response to cytokine stimulus
Regulates: negatively regulates response to cytokine
Child terms with annotated genes: negative regulation of cytokine-mediated signaling pathway (91); negative regulation of response to type II interferon (6)
Aspect: biological process
Evidence codes: IBA biological aspect of ancestor; IEA electronic annotation; ISO sequence orthology

Genes annotated directly (2):
- Map2k5 (mitogen-activated protein kinase kinase 5): involved in, ISO; IEA
- Sh2b3 (SH2B adaptor protein 3): involved in, IBA; IEA; ISO

Genes annotated directly: involved in, IEA; ISO (4):
- Mapk7 (mitogen-activated protein kinase 7)
- Apoa1 (apolipoprotein A-I)
- Klf4 (Kruppel-like transcription factor 4 (gut))
- Tle5 (TLE family member 5, transcriptional modulator)

Further genes annotated to more specific terms (89):
Ackr5 Adar Adipoq Anxa4 Arg1 Birc7 Cactin Cav1 Ccdc3 Ccl5 Cish Cldn18 Cnot7 Cyld Dcst1 Dicer1 Dnaja3 Ecm1 Eif4e2 F2rl1 Gas6 Gigyf2 Gps2 H2bc21 Il17a
Il1r2 Il1rn Il36rn Il6 Il6st Irak3 Isg15 Mettl3 Mmp12 Mul1 Naip1 Naip2 Naip5 Naip6 Naip7 Nlrc5 Nol3 Nr1h4 Oas1a Oas1c Oas1d Oas1e Oas1f Oas1h Oas3
Otop1 Otud4 Padi2 Palm3 Parp14 Peli3 Pias4 Pparg Ppp2cb Ptpn2 Ptprc Ptprf Rabgef1 Rffl Rnf113a1 Rnf113a2 Robo1 Samhd1 Sigirr Slit2 Slit3 Smim30 Sorl1 Stap1 Stat2
Tank Tax1bp1 Tjp2 Tnfrsf11b Traf3ip2 Traip Trem2 Trex1 Ttll12 Usp18 Usp25 Xiap Ythdf2 Ythdf3
